Organism: Dictyostelium discoideum
Source: Gene Ontology annotations
Aspect: molecular function
Evidence codes: IBA biological aspect of ancestor; IEA electronic annotation; ISS sequence or structural similarity

Genes annotated directly (4):
- DDB_G0268132 (SET domain-containing protein): enables, IEA
- prmt1: enables, ISS; IBA
- prmt2: enables, ISS; IBA
- suvA (SET domain-containing protein): enables, IEA; IBA

Genes annotated directly: enables, IBA (17):
DDB_G0292140 DDB_G0273589 DDB_G0289303 DDB_G0276237 DDB_G0273591 DDB_G0278829 DDB_G0277331 DDB_G0288495 DDB_G0273253 DDB_G0294629 DDB_G0268252 DDB_G0273393 DDB_G0290183 DDB_G0292454 DDB_G0268386 bopA DDB_G0283443

Further genes annotated to more specific terms (14):
DDB_G0268280, DDB_G0269826, DDB_G0271754, DDB_G0279347, DDB_G0279755, DDB_G0287857, DDB_G0288227, DDB_G0293118, DDB_G0293294, DDB_G0294595, dotA, fbl, prmt5, set1

GO term: histone methyltransferase activity
Catalysis of the reaction: S-adenosyl-L-methionine + histone = S-adenosyl-L-homocysteine + methyl-histone. Histone methylation generally occurs on either an arginine or a lysine residue.
Identifier: GO:0042054
Synonyms: histone methylase activity; histone N-methyltransferase activity
Parent terms: is a protein methyltransferase activity; is a histone modifying activity
Child terms with annotated genes: histone H3 methyltransferase activity (11); histone H4 methyltransferase activity (4); histone H2A methyltransferase activity (2)
